MYF5 (Homo sapiens): relations recorded in curated interaction databases

MYF5 interacts with ANKRD11 (IntAct/BioGRID) [PMID 32296183]; AQP1 (IntAct/BioGRID) [PMID 32296183]; C14orf119 (IntAct/BioGRID) [PMID 32296183]; CALM1 (HPRD) [PMID 10757985]; CALM2 (HPRD) [PMID 10757985]; CALM3 (HPRD) [PMID 10757985]; CCAT1 (BioGRID) [PMID 34431227]; CCDC13 (IntAct/BioGRID) [PMID 32296183]; CHIC2 (IntAct/BioGRID) [PMID 32296183]; CSNK2A1 (HPRD) [PMID 9461343]; CSNK2A2 (HPRD) [PMID 9461343]; ENKD1 (IntAct/BioGRID) [PMID 32296183]; FAM124B (IntAct/BioGRID) [PMID 32296183]; FIGLA (IntAct/BioGRID) [PMID 32296183]; ID1 (IntAct/BioGRID/HPRD) [PMID 9242638, 32296183]; ID2 (BioGRID/HPRD) [PMID 9242638]; ID3 (IntAct/BioGRID/HPRD) [PMID 9242638, 32296183]; ITGB4 (IntAct/BioGRID) [PMID 32296183]; MDFI (BioGRID/HPRD) [PMID 8797820]; MSGN1 (IntAct/BioGRID) [PMID 32296183]; NHLH2 (IntAct/BioGRID) [PMID 32296183]; PACRGL (IntAct/BioGRID) [PMID 32296183]; PIN1 (IntAct/BioGRID) [PMID 32296183]; RARG (IntAct/BioGRID) [PMID 32296183]; SCX (IntAct/BioGRID) [PMID 32296183].
MYF5 interacts with SGF29 (IntAct/BioGRID) [PMID 32296183]; SNAPC5 (IntAct/BioGRID) [PMID 32296183]; TCEANC (IntAct/BioGRID) [PMID 32296183]; TCF3 (BioGRID/HPRD) [PMID 2385294, 9242638]; TLE5 (IntAct/BioGRID) [PMID 32296183]; ZNF250 (IntAct/BioGRID) [PMID 32296183]; ZNF417 (IntAct/BioGRID) [PMID 32296183]; ZNF575 (IntAct/BioGRID) [PMID 32296183]; ZNF587 (IntAct/BioGRID) [PMID 32296183]; ZNF835 (IntAct/BioGRID) [PMID 32296183].